Organism: Xenopus tropicalis
Source: Gene Ontology annotations
Aspect: cellular component
Evidence codes: IBA biological aspect of ancestor; IEA electronic annotation

Genes annotated directly (2):
- suz12 (SUZ12, polycomb repressive complex 2 subunit): part of, IBA
- pbrm1 (polybromo 1): part of, IEA; IBA

GO term: RSC-type complex
A SWI/SNF-type complex that contains a bromodomain containing-protein, such as yeast Rsc1 or Rsc4 or mammalian PB1/BAF180. The RSC complex is generally recruited to RNA polymerase III promoters and is specifically recruited to RNA polymerase II promoters by transcriptional activators and repressors; it is also involved in non-homologous end joining.
Identifier: GO:0016586
Synonyms: PBAF complex; Polybromo- and BAF containing complex; SWI/SNF complex B
Parent terms: is a SWI/SNF superfamily-type complex
